Organism: Canis lupus familiaris
Source: Gene Ontology annotations
Aspect: biological process
Evidence codes: IEA electronic annotation

Genes annotated directly (2):
- SLC41A2 (solute carrier family 41 member 2): involved in, IEA
- SLC11A2 (solute carrier family 11 member 2): involved in, IEA

GO term: cobalt ion transport
The directed movement of cobalt (Co2+) ions into, out of or within a cell, or between cells, by means of some agent such as a transporter or pore.
Identifier: GO:0006824
Synonyms: cobalt transport
Parent terms: is a transition metal ion transport; is a monoatomic cation transmembrane transport
